# mRNA cleavage and polyadenylation specificity factor complex

Organism: Arabidopsis thaliana
Source: Gene Ontology annotations
Aspect: cellular component
Evidence codes: IBA biological aspect of ancestor; IEA electronic annotation; ISS sequence or structural similarity; NAS non-traceable author statement

A multisubunit complex that binds to the canonical AAUAAA hexamer and to U-rich upstream sequence elements on the pre-mRNA, thereby stimulating the otherwise weakly active and nonspecific polymerase to elongate efficiently RNAs containing a poly(A) signal.

Genes annotated directly (3):
- CPSF30 (cleavage and polyadenylation specificity factor 30): part of, ISS PMID:16500995
- ESP4 (HEAT repeat-containing protein): part of, NAS PMID:17008405; IBA
- CPSF100 (cleavage and polyadenylation specificity factor 100): part of, NAS PMID:17008405; IEA; IBA; ISS PMID:12602868

Genes annotated directly: part of, IBA (5):
AT1G13190, AT5G55670, CPSF73-I, CSTF64, FY

Identifier: GO:0005847
Parent terms: is a mRNA cleavage factor complex
